sulfotransferase activity (GO:0008146)
Mus musculus, miEAA, GO Annotations indirect mature

microRNAs (17):
mmu-miR-340-5p, mmu-miR-19b-3p, mmu-let-7b-5p, mmu-miR-9-5p, mmu-miR-129-5p, mmu-miR-466i-5p, mmu-miR-15a-5p, mmu-miR-466d-5p, mmu-miR-466f-5p, mmu-miR-452-5p, mmu-miR-182-5p, mmu-miR-301b-3p, mmu-miR-466l-5p, mmu-miR-5135, mmu-miR-96-5p, mmu-miR-466k, mmu-miR-7b-5p
